# Abnormal Pharyngeal Arch Morphology (MP:0002884)

Organism: Mus musculus
Source: Enrichr library KOMP2 Mouse Phenotypes 2022
Set type: genes associated with a phenotype
Resource: https://www.mousephenotype.org/

Genes (31):
Opa1 Ipo9 Pigq Folr1 Pcnp Ift172 Glmn Tbx20 Vcan Ube2f Sfmbt2 Mdh1 Rad9a Pdhb Faf2 Nr6a1 Tmem70 Dsp Nsmce2 Slc30a9 Nog Alg10 Ift43 Arpc1a Psmg1
Ankmy2 Pcgf1 Got2 Krit1 Eng Uggt1
